Organism: Homo sapiens
Source: Enrichr library Rummagene kinases
Set type: gene sets mined from supplementary tables of open-access papers
Resource: https://rummagene.com/

Genes (10):
RAD50 XRCC4 POLL PARP3 PRKDC POLM NHEJ1 LIG4 XRCC6 XRCC5

Gene set: PMC8479169-DataSheet 1.docx-1-Table S2 DDR-related Genes And Functional Pathways Enrolled 6 DDR1
Study: PMC8479169
